Radial deviation of finger
Homo sapiens, Enrichr library DisGeNET

Set type: genes associated with a disease
Resource: https://www.disgenet.org

Genes (42):
ABCC8, ALX3, ANKRD11, ATRX, BBS1, BBS4, BCOR, BMPR1B, BRAF, CD96, CLCF1, CPLANE1, CRLF1, DVL1, ESCO2, EZH2, FGD1, FGFR3, GCK, IFT122, IGF1, IGF1R, INS, KCNJ11, MAP2K1,
MED12, MKKS, MKS1, NAA10, NOG, OFD1, PDX1, PHGDH, PIK3R1, PTPN11, ROR2, SDCCAG8, SF3B4, SIN3A, SMAD4, TRPV4, WNT5A
